Set: hdac8
Species: Homo sapiens
Database: Harmonizome dataset GeneRIF Biological Term Annotations
Description: histone deacetylase 8. Histones play a critical role in transcriptional regulation, cell cycle progression, and developmental events. Histone acetylation/deacetylation alters chromosome structure and affects transcription factor access to DNA. The protein encoded by this gene belongs to class I of the histone deacetylase family. It catalyzes the deacetylation of lysine residues in the histone N-terminal tails and represses transcription in large multiprotein complexes with transcriptional co-repressors. Multiple transcript variants encoding different isoforms have been found for this gene. [provided by RefSeq, Oct 2009] (NCBI Entrez Gene Database, 55869)
Set type: biological term
Association: gene-biological term associations from literature-supported statements describing functions of genes
Measurement: association by literature curation

Genes (15):
- SOCS3 (suppressor of cytokine signaling 3)
- HDAC2 (histone deacetylase 2)
- SMG5 (SMG5 nonsense mediated mRNA decay factor)
- DELEC1 (deleted in esophageal cancer 1)
- SOCS1 (suppressor of cytokine signaling 1)
- TP73 (tumor protein p73)
- FOSL2 (FOS like 2, AP-1 transcription factor subunit)
- STAT3 (signal transducer and activator of transcription 3)
- CREB1 (cAMP responsive element binding protein 1)
- SOX4 (SRY-box transcription factor 4)
- HDAC4 (histone deacetylase 4)
- HDAC8 (histone deacetylase 8)
- JAK2 (Janus kinase 2)
- HDAC7 (histone deacetylase 7)
- STAT5A (signal transducer and activator of transcription 5A)
